Cell type: basal cell of bronchus, main bronchus
Species: Homo sapiens
Database: Human Reference Atlas ASCT+B tables
Located in: epithelium of main bronchus
Organ: main bronchus

Gene markers (8):
CDH1, ELF3, EPCAM, FXYD3, KRT5, NGFR, TP63, TSPAN1

Protein markers (5):
TP63, NGFR, TRPC6, KRT5, CDH1
